Set: PMC9730246-Table 7.xlsx-CON Val up-Supplementary Table 7 IPA Upstream Regulators Enriched For Val-up And Val-down Genes Under Different Treatment Conditions
Species: Homo sapiens
Database: Enrichr library Rummagene signatures
Study: PMC9730246
Set type: gene sets mined from supplementary tables of open-access papers
Resource: https://rummagene.com/

Labelled up (297):
KCNK13, GNAQ, FGF14, ARHGAP25, NCEH1, KRAS, S1PR3, DYSF, TAX1BP3, ELOVL3, PELP1, ABLIM2, F2RL3, RANBP2, YTHDF2, DACH1, SMARCA4, NOSTRIN, EIF4A1, RLN2, ERBB2, ZNF106, FBXW8, SUMO3, EPGN,
PTGS2, FGFR4, TSC1, EIF2B5, CYP1A1, PRKAG3, ADCYAP1, ITGB1, DSCAM, FGF10, FAM13A, FGF21, SEPHS1, CD247, CAPN3, CERS3, DELE1, SLC1A2, ARHGEF17, MAP1LC3B, GPHB5, EDNRA, ARHGEF28, ELF4, CIDEB,
CERS4, ALS2, SCN7A, MTOR, TGFB1, C1QA, RANBP10, TP53, TCL1A, RGS10, PLA2R1, TMEM184A, INSR, GPAM, HIC1, ARHGDIA, PLN, FGF1, HPS1, HMGA1, LMNB1, RASSF1, PRCP, SYT7, TCF7L2,
CPT1B, OSBPL8, ASAH1, SSTR2, VWF, SERPINA1, IRF4, ATP5IF1, ANKS1A, GNA15, FAS, CDC14C, KMT2D, POU5F1B, FASN, NPS, POU4F3, SEC16B, IPMK, PLG, DOCK1, CD44, ABCA12, SLC12A5, PAK2,
SEL1L, GRAPL, NPC1, MAP4K4, FKRP, PLCD1, EIF2AK3, MDK, ME1, OMG, GADD45G, CDC14B, PEMT, SLC25A27, RXRA, FBXO25, NMU, SLC22A5, CNTF, HRAS, SEPTIN5, POU5F1, PTEN, IGF2BP1, TLE1,
SOX2, REXO4, TRPM3, SLC27A2, NUP107, RYR1, CDK5R1, F2, MITF, NMB, KALRN, ACTN4, HP, LPCAT1, RAMP3, PPY, DIS3L2, PREX1, SEMA5A, ATF2, RPS6KA4, TEAD2, IRS1, SLC2A1, LMO2,
PTPA, KLHL13, CCNK, KDM1A, LIPA, KLB, INSIG1, RASSF5, ADAMTS13, AMFR, GNRH1, GRB14, RLN1, KLF3, TPI1, PSMB11, LRP1B, ZFPM1, ABL1, TH, IFNG, NCSTN, MAPK8IP2, FOLR1, GCK,
BNIP3, KRIT1, LDB1, LAMP2, MAP1LC3B2, MED13, HACE1, CCNT2, TFEB, ABLIM3, HNF4A, DRD1, TEAD3, PSENEN, DNMT3B, RBM27, SECISBP2, RPS6KA3, HGS, BMX, PPARA, GJD2, CYP19A1, TAS1R3, TRH,
IMPACT, CHCHD6, FOS, ABLIM1, RB1, XBP1, MRTFB, TMED10, RHO, HVCN1, ADAMTS12, KDM5A, MFAP5, CLUH, UCP1, MCAT, DKK3, CTF1, SOCS7, RHEB, APOE, ATG7, HPR, ATF6, SLC2A12,
CSK, GPHA2, LRP1, ZBTB1, ATF4, IL10, TFRC, GJA8, BRD2, TSC2, BID, HOXA4, SLK, FHIT, SELENOS, ACTG1, JAG1, EXOSC10, GAD1, GRB10, RGS18, NCK1, TAF1B, NPVF, MKNK1,
TREM2, THBS4, YWHAB, COL5A1, MRTFA, NUMBL, APH1A, EHMT1, COMP, MED28, KLHL9, NRIP1, TYROBP, UQCC3, SGF29, APBB1, ACOX1, FOXO3, GABRG2, GRAP, BCAP31, ARSB, HMGN1, SREBF1, CAB39L,
RGS2, ITCH, GNA13, PAX3, HIPK2, CYTH3, PPARD, CLPP, SLC7A5, INS, DST, LCLAT1, KIFAP3, PLP1, LEP, CYB561A3, MAPT, PPARGC1A, CGA, CBL, RBM3, SLC10A2
